GO term: positive regulation of pheromone response MAPK cascade
Species: Candida albicans SC5314
Database: Gene Ontology annotations
Description: Any process that activates or increases the frequency, rate or extent of a pheromone response MAPK cascade.
Identifier: GO:0062038
Parent terms: is a positive regulation of MAPK cascade; is a regulation of pheromone response MAPK cascade
Regulates: positively regulates pheromone response MAPK cascade
Aspect: biological process
Evidence codes: IEA electronic annotation

Genes annotated directly (3):
- RAS1 (Ras family GTPase): acts upstream of or within, IEA
- CST20 (mitogen-activated protein kinase kinase kinase kinase): acts upstream of or within, IEA
- CSC25 (Ras family guanine nucleotide exchange factor): acts upstream of or within, IEA
